Neoplastic Processes
Rattus norvegicus, Rat Genome Database disease ontology annotations

The pathological mechanisms and forms taken by tissue during degeneration into a neoplasm and its subsequent activity.

Identifier: DOID:9008192
Parent terms: is a disease of cellular proliferation; is a Pathologic Processes
Child terms with annotated genes: Neoplasm Metastasis (509); Anaplasia (2); Spontaneous Neoplasm Regression (2); Residual Neoplasm (2); Neoplasm Invasiveness (203); Neoplasm Recurrence, Local (42); Carcinogenesis (170)
Further genes annotated only to more specific terms: 740
Evidence codes: ISO sequence orthology

Genes annotated directly (9):
- Chaf1b (chromatin assembly factor 1 subunit B): ISO PMID:22882088
- Erg (ETS transcription factor ERG): ISO from CTD PMID:27783944
- Etv1 (ETS variant transcription factor 1): ISO from CTD PMID:27783944
- Etv4 (ETS variant transcription factor 4): ISO from CTD PMID:27783944
- Etv5 (ETS variant transcription factor 5): ISO from CTD PMID:27783944
- Ewsr1 (EWS RNA-binding protein 1): ISO from CTD PMID:27783944
- Hdlbp (high density lipoprotein binding protein): ISO from CTD PMID:25129143
- Hoxd9 (homeo box D9): ISO from CTD PMID:26075790
- Hras (HRas proto-oncogene, GTPase): ISO from CTD PMID:12082015
